microRNA set: UGUACAA
Species: Homo sapiens
Database: miEAA, miRBase Seed family mature

microRNAs (1):
hsa-let-7c-3p
